Relations of Homo sapiens FRMD4A in MSigDB transcription factor motif sets, through Pathway Commons

FRMD4A has its expression controlled by CDC5L; FOXA1; FOXA2; FOXD3; FOXF2; FOXJ1; FOXL1; FOXO4; MAX; MEF2A; MYC; MYOD1; NFE2L2; PAX2; PAX4; POU2F1; POU3F2; RUNX1; RXRB; SP3; TCF3.